Transcription factor: zen (zerknullt)
Species: Drosophila melanogaster
Database: TFLink, small-scale evidence

Targets (5):
- Ance (Angiotensin converting enzyme): DNase I footprinting,chromatin immunoprecipitation assay,electrophoretic mobility shift assay,inferred by curator [GTRD,ORegAnno,REDfly]; PMID 26578589, 20965965, 9053307, 15728670, 27924024
- en (engrailed): DNase I footprinting,inferred by curator [ORegAnno,REDfly]; PMID 2895896, 20965965, 26578589
- PCNA (Proliferating cell nuclear antigen): DNase I footprinting,chromatin immunoprecipitation assay,inferred by curator [GTRD,ORegAnno,REDfly]; PMID 20965965, 1968224, 26578589, 27924024
- PolA1 (DNA polymerase alpha subunit 1): DNase I footprinting,chromatin immunoprecipitation assay,inferred by curator [GTRD,ORegAnno,REDfly]; PMID 7905482, 20965965, 26578589, 27924024
- Ubx (Ultrabithorax): DNase I footprinting,inferred by curator [ORegAnno,REDfly]; PMID 20965965, 26578589, 2569362
